Organism: Homo sapiens
Source: TFLink, small- and large-scale evidence

Targets (1):
- ING4 (inhibitor of growth family member 4)

Transcription factor: ING5 (inhibitor of growth family member 5)
